Organism: Homo sapiens
Source: miEAA, NPInter mature

microRNAs (25):
hsa-miR-15b-5p, hsa-miR-16-1-3p, hsa-miR-185-3p, hsa-miR-18a-3p, hsa-miR-18b-5p, hsa-miR-195-3p, hsa-miR-374c-5p, hsa-miR-378a-5p, hsa-miR-378b, hsa-miR-378c, hsa-miR-378d, hsa-miR-378e, hsa-miR-378f, hsa-miR-378h, hsa-miR-378i, hsa-miR-422a, hsa-miR-423-5p, hsa-miR-424-5p, hsa-miR-4735-5p, hsa-miR-493-5p, hsa-miR-497-3p, hsa-miR-539-3p, hsa-miR-582-3p, hsa-miR-655-3p, hsa-miR-7-2-3p

microRNA set: RP11-649E7.5
